Organism: Homo sapiens
Source: Enrichr library ProteomicsDB 2020
Set type: proteins with high abundance in a cell line or tissue by mass spectrometry
Resource: https://www.proteomicsdb.org/

Genes (217):
ABCF1, ABCF2, ABL1, ADAT1, AGTRAP, AHDC1, AHSA1, AK2, AMMECR1, APOBEC3B, ARHGAP19, ARHGAP39, ATP7A, BARD1, BCL7C, BCOR, BLMH, BUB1, CA8, CASZ1, CBFA2T2, CBX3, CCDC137, CCT3, CCT5,
CCT8, CDC45, CDCA3, CEP135, CHCHD2, CHPT1, CHURC1, CKS1B, CLIC2, CLSPN, CMBL, COLGALT1, CRIPT, CRKL, CSNK2B, CSPP1, DDX10, DDX5, DNAJC12, DTWD1, DUT, EIF1AX, EIF2S2, EIF3B, EIF3I,
EPB41, ETF1, EVI5, EXOSC3, FAAP100, FASTKD2, FAU, FBL, FBLL1, FBXO11, FCER1G, FECH, FLG2, FUS, GNB1L, GTF2H1, GTF2IRD1, GYPC, H4C9, HBA2, HIRA, HMBS, HNRNPA2B1, HNRNPU, HSP90AB1,
IGF2BP1, ITGB8, KDM6A, KHDRBS1, KIF20B, KIF7, LARP6, LATS1, LDB1, LMBRD1, LMTK2, LYST, MAGEA1, MAGEB2, MAGEC1, MANSC1, MANSC4, MAP2K2, MAPDA, MAPK15, MED15, MIMS2, MPP1, MRPL41, MYC,
NDEL1, NLRP2, NME1, NTMT1, NUDC, NUP214, OGFOD1, OSGEP, OTUD5, PA2G4, PAICS, PCGF5, PDYN, PHF12, PHF21A, PKLR, PLXNA2, POLE, POLI, POLR1D, POP5, PPIL2, PPP1CA, PRAME, PRDX1,
PRIM1, PSMB4, PSMD5, PSME3, PSMF1, PTGES3, PYCR2, RAN, RANBP1, RBBP4, RBMX, REST, RFK, RGL2, RIOK2, RPA2, RPL10, RPL11, RPL13A, RPL19, RPL23A, RPL24, RPL26L1, RPL27A, RPL32,
RPL36, RPL6, RPL7A, RPS12, RPS15A, RPS2, RPS25, RPS27, RPS27A, RPS3, RPS3A, RREB1, RRP36, SAMSN1, SENP6, SESN2, SET, SF3B5, SFPQ, SIK2, SLC25A21, SNAP29, SNIP1, SNRPC, SNX14,
SPC24, SPTA1, SREBF2, SRSF2, SRSF7, STARD13, SUB1, TAF10, TALDO1, TBL3, TBX3, TCP1, TELO2, TFB2M, TFPI, TFPT, TMEM38B, TMEM70, TMEM9, TNRC18, TNRC6C, TPCN1, TRADD, TRERF1, TRMT112,
TRMT2A, TTC21B, TXNDC9, TXNL1, TYW3, UBAC1, UBE2L3, UQCC4, URM1, UROD, USP15, USP40, WDR12, WDR74, YAF2, YTHDF2, ZBTB2

Gene set: Hematopoietic K-562 BTO:0000664 48h P003852-1
